Organism: Mus musculus
Source: Gene Ontology annotations
Aspect: biological process
Evidence codes: IDA direct assay; IEA electronic annotation; IMP mutant phenotype; ISO sequence orthology; ISS sequence or structural similarity

Genes annotated directly (8):
- Cxcl10 (C-X-C motif chemokine ligand 10): involved in, ISO
- Cxcr2 (C-X-C motif chemokine receptor 2): involved in, ISO
- Gpsm3 (G-protein signalling modulator 3 (AGS3-like, C. elegans)): acts upstream of or within, IMP PMID:23280397
- Il4 (interleukin 4): involved in, IEA
- Mdk (midkine): involved in, IMP PMID:15482347; IMP PMID:28183532; IEA
- Ptn (pleiotrophin): involved in, IMP PMID:15482347; IEA
- Xcl1 (chemokine (C motif) ligand 1): involved in, IDA PMID:7973732
- Zfp580 (zinc finger protein 580): involved in, ISS; ISO

Genes annotated directly: involved in, IEA; ISO (4):
F2rl1, Edn3, Edn2, F7

Further genes annotated to more specific terms (92):
Adam10, Adam17, Aif1, Akirin1, Ano6, App, C1qbp, C3ar1, C5ar1, Calr, Camk1d, Ccl1, Ccl19, Ccl2, Ccl21a, Ccl21b, Ccl27a, Ccl3, Ccl5, Ccl7, Ccr1, Ccr1l1, Ccr2, Ccr6, Ccr7,
Cd74, Cmklr1, Creb3, Csf1, Csf1r, Cx3cl1, Cx3cr1, Cxcl12, Cxcl13, Cxcl14, Cxcl17, Dapk2, Defb25, Dnm1l, Dysf, Edn1, Ednra, Fpr2, Gas6, Hmgb1, Il12a, Il1b, Il23a, Il34, Lbp,
Lgmn, Mapk1, Mapk3, Mcu, Mospd2, Mstn, Myo1f, Nckap1l, Nedd9, Oxsr1, Perp, Pgf, Pla2g7, Ppbp, Ptk2, Ptk2b, Ptprj, Rac1, Rac2, Rarres2, Ripor2, S100a14, Sell, Serpine1, Slamf1,
Spi1, Stk39, Swap70, Thbs1, Thbs4, Tirap, Tmem102, Tnfsf14, Tnfsf18, Trem1, Trpv4, Vegfa, Vegfb, Vegfc, Vegfd, Wnk1, Wnt5a

GO term: positive regulation of leukocyte chemotaxis
Any process that activates or increases the frequency, rate, or extent of leukocyte chemotaxis.
Identifier: GO:0002690
Synonyms: positive regulation of immune cell chemotaxis; positive regulation of leucocyte chemotaxis; up regulation of leukocyte chemotaxis; up-regulation of leukocyte chemotaxis; upregulation of leukocyte chemotaxis
Parent terms: is a positive regulation of leukocyte migration; is a regulation of leukocyte chemotaxis; is a positive regulation of chemotaxis
Regulates: positively regulates leukocyte chemotaxis
Child terms with annotated genes: positive regulation of macrophage chemotaxis (25); positive regulation of mast cell chemotaxis (7); positive regulation of granulocyte chemotaxis (34); positive regulation of monocyte chemotaxis (23); positive regulation of lymphocyte chemotaxis (21); positive regulation of dendritic cell chemotaxis (10)
